Gene set: AM 404 CTD 00003486
Species: Homo sapiens
Database: Enrichr library DSigDB
Set type: genes related to a drug: targets, kinase assay hits, perturbation signatures and literature links
Resource: http://tanlab.ucdenver.edu/DSigDB/DSigDBv1.0/

Genes (12):
- ALOX15 (arachidonate 15-lipoxygenase)
- CACNA1B (calcium voltage-gated channel subunit alpha1 B)
- CYP2C9 (cytochrome P450 family 2 subfamily C member 9)
- CYP3A4 (cytochrome P450 family 3 subfamily A member 4)
- GAA (alpha glucosidase)
- HPGD (15-hydroxyprostaglandin dehydrogenase)
- MAPT (microtubule associated protein tau)
- NFATC2 (nuclear factor of activated T cells 2)
- PLA2G7 (phospholipase A2 group VII)
- TDP1 (tyrosyl-DNA phosphodiesterase 1)
- TNF (tumor necrosis factor)
- TRPV1 (transient receptor potential cation channel subfamily V member 1)
